Gene set: Adult Meningioma
Species: Homo sapiens
Database: Harmonizome dataset DisGeNET Gene-Disease Associations
Link: https://www.disgenet.org/browser/0/1/0/C0278877
Set type: disease
Association: gene-disease associations curated from genetic association studies
Measurement: genetic association by data aggregation from genome-wide association and other genetic association studies

Genes (381):
ABCA2, ABCB1, ABCC1, ACKR3, ACTB, ADAMTSL3, ADCYAP1R1, AGTR2, AHR, AIP, AKAP12, AKT1, ALDH1A3, ALOX5, ANG, ANPEP, AP1B1, AP2B1, APC, AQP1, AQP4, AQP5, AREG, ARHGAP24, ARID1A,
ARMC5, ARNT, ATM, ATP5F1B, ATRAID, AZIN2, BAP1, BCL2, BCL6, BCR, BICRA, BMP4, BRCA1, BRCA2, BRIP1, BSG, C10orf53, CA9, CADM1, CAPN5, CASP3, CASP8, CCK, CCL2, CCN2,
CCNB1, CCND2, CCR6, CD163, CD274, CD276, CD34, CD44, CD68, CD70, CD9, CDC50B, CDH1, CDK1, CDKN1C, CDKN2A, CDKN2B, CDKN2C, CENPF, CETN2, CETN3, CFL1, CHEK2, CKS2, CNR1,
CORO1A, CPA1, CSF3, CST3, CSTB, CTAG1A, CTAG1B, CTLA4, CTNNB1, CTSB, CTSL, CX3CR1, CXADR, CXCL12, CXCL16, CXCR4, CXCR6, CYC1, CYP19A1, CYP1A1, CYP1B1, CYP2D6, CYP4F3, DAB2, DCC,
DCT, DCX, DEFA5, DHCR24, DIABLO, DLC1, DNMT1, DOT1L, DRD1, DUSP2, DVL3, EBI3, EDN1, EEF1E1, EGF, EGFL6, EGFR, EIF4A1, EIF4A2, EIF4E, EIF4G1, ELAVL1, ELAVL4, EPB41, EPB41L3,
EPHA1, EPHB2, EPO, ERBB2, ERCC2, ERCC4, ESR1, ETFA, ETV6, FAS, FASN, FCER1G, FGF2, FGFR1, FGFR3, FOLR1, FOS, FOXM1, FSCN1, GADD45A, GADL1, GAPDH, GFAP, GH1, GNRH1,
GOT2, GPX1, GRB2, GSTM1, GSTM3, GSTP1, GSTT1, HES1, HLA-A, HLA-DQB1, HLA-DRB1, HMGN5, HNRNPC, HNRNPDL, HOXA3, HOXA7, HOXA9, HPGDS, HPRT1, HSF1, IDO2, IFNA2, IFNB1, IGF1, IGF1R,
IGF2, IGFBP7, IL18R1, IL1B, IL6, INS, JAK1, KCNH6, KCNIP3, KDR, KIF11, KLF4, KLF6, KLK3, KMT2A, KRAS, LAMTOR1, LARGE1, LEP, LEPR, LGALS1, LGALS3, LGR5, LRRC4, MAFK,
MAK16, MAPK1, MAPK3, MB, MDK, MDM2, MDM4, MEIS1, MEN1, MGMT, MIA2, MIB1, MIF, MINDY4, MKI67, MLH1, MLLT10, MMP2, MMP9, MSH2, MSH3, MT-CO1, MT-CO2, MTDH, MTHFR,
MTOR, MTR, MTRR, MUC1, MUTYH, MYC, MYCN, NAT2, NBN, NDC1, NDRG2, NDRG4, NEK9, NES, NF1, NF2, NFKB1, NHERF1, NME1, NOS1, NR3C1, ODC1, OGA, OGN, OPHN1,
PAX5, PCNA, PDGFB, PDLIM2, PGR, PIK3CA, PIK3CB, PIK3CD, PIK3CG, PLA2G1B, PLAU, PLAUR, PLB1, PLG, PMEL, PNO1, POLD1, PON1, PPARA, PPID, PPIF, PPM1D, PRAP1, PRDM2, PRELP,
PRKCD, PRLR, PROM1, PROP1, PSCA, PSMG1, PTBP1, PTCH1, PTEN, PTGDS, PTGER4, PTGS1, PTGS2, PTK2, PTPA, PTPRJ, PTX3, RAC1, RALBP1, RANBP2, RASAL1, RASSF1, RB1, RBM45, RBMS3,
RHBDF2, RPL13A, RUNX3, S100A1, S100B, SESN2, SET, SFRP1, SGK1, SMAD1, SMAD4, SMARCB1, SMARCE1, SMG8, SMO, SOAT1, SOD3, SP100, SPARC, SPP1, SRRM2, SRSF11, SST, SSTR2, STAT3,
STMN1, SUFU, SYNM, TAGLN2, TAT, TCF12, TCHP, TCL1A, TCN2, TERT, TGFB1, TGFB3, TGM2, THBS1, TIMP1, TIMP2, TIMP3, TIPARP, TJP1, TLR4, TMEM97, TNC, TNF, TNKS, TOP2A,
TP53, TP73, TPPP2, TRAF7, TRPV1, TRPV4, TSPAN12, TSPAN2, TUBB, TXNDC16, TXNIP, TXNRD1, UBE2C, UBE2D1, UBE2I, VDAC2, VDR, VEGFA, VHL, VIM, VSIR, WNK2, WRN, WT1, XDH,
XRCC1, XRCC3, YAP1, YWHAZ, ZEB1, ZNF197
